# TP63 (tumor protein p63)

Organism: Homo sapiens
Source: ChEA3 tissue library, lung
Content: genes co-expressed with the factor in samples of this tissue

Co-expressed genes (300):
PKP1, DSC3, NTRK2, DSG3, UGT1A7, GBP6, CERS3, RP11-443P15.2, NECTIN1, FOXE1, PTHLH, CALML3, ADAM23, DLG1, SACK1B, FAT2, JAG1, ATP11B, TENM2, ABCC5, IGSF3, PTPRZ1, AC005336.4, SERPINB13, SOX2,
HAS3, SLC20A2, FAM110C, IRF6, CLCA2, FZD6, RAET1L, PTGFRN, BNC1, FETUB, PERP, ACAP2, ADH7, GRHL3, PCYT1A, GJB5, MMP13, SOST, GJB6, CYP4F11, XG, NFE2L2, MARK1, PLA2R1, SLC9A2,
NTS, FGFBP1, FXYD3, EN1, DQX1, RAPGEFL1, IL1RAP, SPRR3, GSTA9P, GPR87, ARTN, SLC7A8, LSG1, PGAP1, GPR50, SLC6A8, TMPRSS11E, RP4-667H12.4, ANXA8, MFN1, DIP2B, SACK1C, F11R, ARHGEF4, SLC2A1,
SESN3, TMPRSS11D, TBL1XR1, GPR15LG, KRT5, KRT15, DIPK2A, PRRG4, CTSV, CSTA, COL17A1, VSNL1, KLF5, BICD2, UBXN7, ABCA13, SERPINB5, OR2T3, SLC44A1, KRT17, CDH3, ITGA6, TNC, TMTC3, UPK1B,
XXYLT1, CKMT1B, PLD1, LARGE2, GPNMB, FGFR2, KPNA4, GJB2, TMPRSS4, OR6C70, FRRS1, TTC14, TMEM117, CLDN1, SOHLH1, CKMT1A, KRT6A, ATRN, KRT6C, SFN, RP11-134F2.8, FERMT1, PGLYRP3, IPMK, RNF217,
SELENOI, SDK1, SLC2A12, SPAST, PIK3CA, USP31, TNS4, P2RY1, TFRC, CNTNAP2, CAMSAP2, DNAJB11, ITGB4, CELSR2, GJB3, ARHGEF5, MAGEA9B, NEK4P1, CYP2S1, CDH1, ITGB8, CLSTN1, ITGAV, CD109, BMP7,
SPRR2A, RP11-712B9.6, ST6GALNAC2, COL7A1, DSC2, SDK2, CD9, TMPRSS11F, CAPNS2, QTRT1P1, NIPAL1, RYR1, TMPRSS11A, LAMC2, BCRP9, GSTA8P, B3GNT5, SDC1, RYK, PRNP, ABCC1, OPA1, PNCK, FOLH1, GALNT3,
AC090018.1, TMEM87B, JUP, CTC-518B2.8, CALML6, SUSD4, ADAM17, NPSR1, OSBPL9P2, DSG2, PRR23D2, RP11-393K19.1, PRR23D1, AC114812.10, ATP13A3, IGHV2-26, ATP2C1, GCLC, KRT77, PRKCI, TRIM29, ITGA2, LYLDT1, RP11-797H7.1, UGT1A5,
KRT14, VPS8, KRT16, RASSF9, TSHZ2, PAK2, SENP5, KRT74, AC136616.1, AC114812.9, RP11-629O19.1, UBE2FP2, LAMB3, MAGEB6, EFNB1, DSP, NTF4, DCUN1D1, CYCSP6, RP5-850E9.3, SPRR4, SPRR1B, ARHGEF34P, KIAA1671, DNAJB3P,
SERPINB12, SDR42E1, LRRC8A, ENTPD3, SPRR1A, IL20RB, RPL17P11, PPIAP10, DHX36, IGHV3-20, SLC49A4, POF1B, NFE2L1, PHLDB2, CYP4F3, XKRYP6, VANGL2, SOWAHC, NIPAL2, AC002075.3, LRP4, AC024937.6, FXR1, SLC25A36, GRHL2,
USP9YP19, MMP10, CLASP1, ENTPD7, TGFA, DST, RPTN, RP1-152L7.5, NDFIP2, IGHV4OR15-8, RP11-78H18.2, TMEM131, OSBPL9P3, ZBTB38, OR2T5, CASK, GLTP, NGFR, KLHL24, MRAP2, HIVEP1, DVL3, LRRC4, ZBTB7C, BCL11A,
TM9SF4, EDAR, FAM117B, NSD3, LAD1, KDM3A, PRKX, RPL7P31, SLC6A10P, SORL1, DGKH, PLCH2, HOXD10, MXRA5, EIF4G1, BTF3L4P4, ADAMTS20, TPRG1, KIAA1217, ZNF750, SLC1A4, TUFT1, PPIP5K1, TCF20, HIVEP2
